isoursodeoxycholate 7-beta-dehydrogenase (NAD+) activity
Homo sapiens, Gene Ontology annotations

Catalysis of the reaction: 3-beta,7-beta-dihydroxy-5-beta-cholan-24-oate + NAD+ = 3-beta-hydroxy-7-oxo-5-beta-cholan-24-oate + H+ + NADH.

Identifier: GO:0106282
Parent terms: is a steroid dehydrogenase activity, acting on the CH-OH group of donors, NAD or NADP as acceptor
Aspect: molecular function
Evidence codes: IDA direct assay; IEA electronic annotation

Genes annotated directly (1):
- HSD17B10 (hydroxysteroid 17-beta dehydrogenase 10): enables, IDA PMID:12917011; IEA
